abnormal optic eminence morphology
Mus musculus, Mouse Genome Informatics, Mammalian Phenotype annotations of single-gene genotypes

any structural anomaly of the embryonic structure that gives rise to the corneal ectoderm

Identifier: MP:0006305
Parent terms: is a abnormal eye development

Genes whose perturbation gives this phenotype (3):
- Chd7 (chromodomain helicase DNA binding protein 7): Chd7<Gt(S20-7E1)Sor>/Chd7<Gt(S20-7E1)Sor> PMID:17334657
- Ovol2 (ovo like zinc finger 2): Ovol2<tm1Xdai>/Ovol2<tm1Xdai> PMID:16423343
- Wdr11 (WD repeat domain 11): Wdr11<Gt(Ayu21-KBW205)Imeg>/Wdr11<Gt(Ayu21-KBW205)Imeg> PMID:29263200
